Organism: Homo sapiens
Source: TFLink, small- and large-scale evidence (part 1 of 2)

Targets (5886):
AAAS, AACS, AADAT, AAK1, AAMDC, AANAT, AARS1, AASS, AATF, ABCA2, ABCA3, ABCB10, ABCB6, ABCB9, ABCC10, ABCC3, ABCC5, ABCD1, ABCD3, ABCD4, ABCF2, ABCF3, ABCG1, ABCG4, ABHD1,
ABHD10, ABHD12, ABHD13, ABHD14A, ABHD14A-ACY1, ABHD14B, ABHD16A, ABHD2, ABHD8, ABI1, ABI2, ABI3BP, ABITRAM, ABL1, ABL2, ABLIM2, ABR, ABRAXAS1, ABTB3, ACAA1, ACACA, ACADM, ACADS, ACADSB, ACAP2,
ACAP3, ACAT2, ACBD3, ACBD5, ACBD6, ACBD7, ACD, ACHE, ACIN1, ACO1, ACOT11, ACOT13, ACOT7, ACOT8, ACOX1, ACOX3, ACP2, ACSS2, ACSS3, ACTB, ACTG1, ACTL6B, ACTMAP, ACTN1, ACTN3,
ACTN4, ACTR3, ACTR5, ACTR6, ACVR1, ACVR1B, ACVR2B, ACYP1, ACYP2, ADAM10, ADAM11, ADAM17, ADAM19, ADAM22, ADAMTS15, ADAMTS17, ADAMTS3, ADAMTS6, ADAMTS9, ADAMTSL5, ADAP1, ADAP2, ADARB1, ADAT1, ADAT2,
ADCK2, ADCK5, ADCY3, ADCY6, ADCY7, ADD1, ADD3, ADGRA1, ADGRA2, ADGRB1, ADGRE5, ADGRF2P, ADGRF3, ADGRG1, ADGRG6, ADGRL1, ADGRL2, ADGRV1, ADH5, ADHFE1, ADIPOR1, ADK, ADM, ADNP, ADNP2,
ADORA2A, ADPGK, ADPRM, ADRA1D, ADRA2C, ADRB1, ADRM1, ADSS2, AFF1, AFF4, AFG2B, AFG3L2, AFMID, AFTPH, AGA, AGAP2, AGAP3, AGBL3, AGFG2, AGK, AGL, AGO1, AGO2, AGO4, AGPAT1,
AGPAT3, AGPAT4, AGPS, AGRN, AGTPBP1, AHCTF1, AHCY, AHCYL2, AHDC1, AHI1, AHNAK, AHNAK2, AHRR, AIDA, AIF1L, AIFM2, AIG1, AJUBA, AK1, AK2, AK3, AK4, AK5, AK6, AKAP10,
AKAP12, AKAP17A, AKAP19, AKAP7, AKAP8, AKIRIN1, AKR7A2, AKT1, AKT2, AKT3, AKTIP, ALAD, ALAS1, ALDH18A1, ALDH1A2, ALDH2, ALDH3A2, ALDH7A1, ALDH9A1, ALDOA, ALDOC, ALG11, ALG13, ALG5, ALG6,
ALKBH3, ALKBH5, ALKBH6, ALKBH7, ALOX12B, ALOX5, ALOXE3, ALPL, ALYREF, AMACR, AMD1, AMDHD1, AMER1, AMH, AMIGO2, AMMECR1, AMOTL1, AMPH, ANAPC1, ANAPC11, ANAPC13, ANAPC16, ANAPC4, ANAPC5, ANG,
ANGPTL2, ANK1, ANK2, ANKFY1, ANKLE2, ANKRD10, ANKRD11, ANKRD12, ANKRD13B, ANKRD13D, ANKRD16, ANKRD18B, ANKRD24, ANKRD28, ANKRD31, ANKRD36, ANKRD40, ANKRD46, ANKRD49, ANKRD50, ANKRD6, ANKS1A, ANKS1B, ANKS3, ANKS6,
ANKUB1, ANLN, ANO5, ANO6, ANO8, ANP32A, ANP32B, ANP32E, ANXA11, ANXA2, ANXA4, ANXA9, AOPEP, AP1B1, AP1G2, AP1S2, AP1S3, AP2M1, AP3D1, AP3M1, AP3M2, AP3S1, AP3S2, AP4B1, AP4M1,
AP4S1, AP5S1, AP5Z1, APBA3, APBB2, APBB3, APC, APEH, APH1A, APH1B, API5, APLP2, APOBEC3B, APOBEC3C, APOBEC3D, APOBEC3G, APOLD1, APP, APPBP2, APPL2, APRT, AQP6, AQP7, ARAP1, ARAP2,
ARB2A, ARC, ARF3, ARF5, ARFGAP1, ARFGAP2, ARFGEF2, ARFIP1, ARG2, ARHGAP1, ARHGAP11B, ARHGAP18, ARHGAP21, ARHGAP22, ARHGAP24, ARHGAP26, ARHGAP33, ARHGAP40, ARHGAP45, ARHGAP5, ARHGDIA, ARHGEF1, ARHGEF10, ARHGEF11, ARHGEF12,
ARHGEF17, ARHGEF18, ARHGEF25, ARHGEF28, ARHGEF3, ARHGEF37, ARHGEF38, ARHGEF39, ARHGEF7, ARHGEF9, ARID1B, ARID2, ARID4B, ARID5B, ARL1, ARL15, ARL16, ARL2, ARL2-SNX15, ARL2BP, ARL3, ARL4D, ARL5B, ARL6IP6, ARL8A,
ARL8B, ARMC10, ARMC3, ARMC7, ARMCX3, ARMCX6, ARMH1, ARMH4, ARNT, ARNT2, ARPC3, ARPC4, ARPC4-TTLL3, ARPC5, ARPC5L, ARPP19, ARRB2, ARRDC2, ARRDC3, ARRDC4, ART5, ARTN, ARVCF, ASAH1, ASAP3,
ASB1, ASB3, ASB6, ASB7, ASB8, ASCC1, ASGR1, ASH1L, ASH2L, ASIC1, ASMTL, ASPSCR1, ASS1, ASTN2, ASXL1, ASXL3, ATAD2, ATAD3A, ATAD3B, ATAT1, ATF1, ATF3, ATF7, ATF7-NPFF, ATF7IP2,
ATG10, ATG12, ATG13, ATG14, ATG16L2, ATG2A, ATG4A, ATG4B, ATG4D, ATG5, ATG7, ATL2, ATM, ATN1, ATP11A, ATP11B, ATP11C, ATP13A2, ATP13A3, ATP1A1, ATP1A3, ATP1B1, ATP23, ATP2A2, ATP2B1,
ATP2B4, ATP4A, ATP5F1A, ATP5F1E, ATP5IF1, ATP5MC1, ATP5ME, ATP5MF, ATP5MF-PTCD1, ATP5MJ, ATP5MK, ATP5PD, ATP5PF, ATP6AP1, ATP6V0A1, ATP6V0E2, ATP6V1D, ATP6V1E2, ATP6V1G2, ATP6V1G2-DDX39B, ATP7A, ATP7B, ATP8A1, ATP8B2, ATP8B3,
ATP9B, ATPSCKMT, ATRNL1, ATXN1, ATXN10, ATXN1L, ATXN2, ATXN2L, ATXN7L3, AUNIP, AUP1, AURKAIP1, AVL9, AVPI1, AXIN1, AXIN2, AXL, AZIN1, B3GALNT2, B3GALT6, B3GAT1, B3GAT2, B3GAT3, B3GNT2, B3GNT8,
B4GALNT1, B4GALNT3, B4GALNT4, B4GALT2, B4GALT3, B4GALT6, B4GAT1, B9D1, BAD, BAG2, BAG3, BAG5, BAIAP2, BAIAP2L1, BANP, BARHL1, BASP1, BATF3, BAZ1B, BAZ2A, BAZ2B, BBC3, BBLN, BBOF1, BBS12,
BBS2, BBS9, BBX, BCAP29, BCAP31, BCAR3, BCAS3, BCAT1, BCAT2, BCKDK, BCL10, BCL11B, BCL2, BCL2L1, BCL2L13, BCL2L2, BCL3, BCL7B, BCL7C, BCL9, BCORL1, BDKRB2, BDNF, BDP1, BEGAIN,
BEND6, BEST1, BET1, BEX1, BEX2, BEX3, BFAR, BFSP1, BHLHE40, BICD1, BICDL1, BICRA, BICRAL, BIN1, BIRC3, BIRC5, BIRC6, BIVM, BLOC1S1, BLOC1S2, BLTP1, BLTP2, BLVRA, BMAL2, BMF,
BMI1, BMP1, BMP7, BMP8B, BMPR1A, BNIP1, BNIP3L, BOLA1, BOLA3, BORCS8, BPHL, BRAF, BRCA1, BRD1, BRD10, BRD2, BRD3, BRD3OS, BRD4, BRF1, BRF2, BRI3BP, BRINP2, BRIX1, BRMS1L,
BROX, BRPF3, BRSK1, BRSK2, BRWD1, BSCL2, BSN, BTBD1, BTBD2, BTBD6, BTC, BTD, BUB1B, BUB3, BUD13, BZW1, C10orf53, C10orf67, C11orf24, C11orf71, C11orf91, C11orf96, C12orf57, C12orf60, C14orf119,
C14orf93, C17orf58, C17orf75, C19orf12, C19orf25, C19orf44, C19orf47, C19orf53, C1D, C1GALT1, C1GALT1C1, C1GALT1C1L, C1orf105, C1orf122, C1orf159, C1orf174, C1orf21, C1orf50, C1orf52, C1orf53, C1orf54, C1orf56, C1orf74, C1QL1, C1QL2,
C1QL3, C1QL4, C1QTNF2, C1QTNF6, C1RL, C21orf58, C21orf91, C22orf46P, C2CD5, C2orf15, C2orf42, C2orf68, C2orf72, C2orf76, C3orf38, C4orf36, C4orf46, C6orf120, C6orf136, C6orf141, C6orf47, C6orf58, C6orf62, C6orf89, C7orf25,
C8orf76, C9, C9orf43, C9orf50, C9orf78, CA12, CA5B, CA8, CAAP1, CAB39, CAB39L, CABCOCO1, CABIN1, CABLES2, CABP1, CACFD1, CACHD1, CACNA1A, CACNA1H, CACNA2D3, CACNB2, CACNB3, CACNB4, CACNG2, CACNG6,
CACTIN, CACUL1, CACYBP, CADM4, CADPS2, CALCB, CALCOCO1, CALCOCO2, CALD1, CALM1, CALM2, CALM3, CALR, CALR3, CALU, CAMK1D, CAMK2B, CAMK2N1, CAMKK1, CAMLG, CAMSAP1, CAMSAP3, CAMTA2, CAND1, CANT1,
CANX, CAP1, CAPN1, CAPN15, CAPNS1, CAPS2, CAPZA2, CAPZB, CARD10, CARD19, CARD8, CARINH, CARM1, CARMIL1, CARNMT1, CARS2, CASKIN2, CASP2, CASP9, CAST, CASTOR1, CASTOR2, CASTOR3P, CASZ1, CAT,
CATSPERG, CAV2, CBFA2T2, CBFB, CBL, CBLL1, CBLN3, CBX3, CBX4, CBX5, CBX6, CBX8, CCBE1, CCDC102A, CCDC102B, CCDC106, CCDC107, CCDC110, CCDC12, CCDC120, CCDC125, CCDC126, CCDC127, CCDC134, CCDC137,
CCDC146, CCDC163, CCDC167, CCDC169, CCDC171, CCDC18, CCDC183, CCDC192, CCDC24, CCDC28A, CCDC28A-AS1, CCDC28B, CCDC32, CCDC33, CCDC34, CCDC38, CCDC40, CCDC42, CCDC57, CCDC6, CCDC7, CCDC74A, CCDC74B, CCDC77, CCDC85A,
CCDC85C, CCDC86, CCDC88A, CCDC88B, CCDC88C, CCDC90B, CCDC91, CCDC92, CCDC97, CCDC9B, CCHCR1, CCL4, CCM2, CCN1, CCNA2, CCNC, CCND2, CCND3, CCNDBP1, CCNE1, CCNF, CCNG1, CCNG2, CCNI, CCNJ,
CCNJL, CCNK, CCNL2, CCNT1, CCNT2, CCPG1, CCSAP, CCT3, CCT5, CCT6A, CCT6B, CCT8, CCZ1, CCZ1B, CD151, CD164, CD24, CD274, CD300LG, CD55, CD58, CD59, CD63, CD68, CD70,
CD82, CD99, CDADC1, CDC14B, CDC16, CDC20B, CDC23, CDC25B, CDC25C, CDC26, CDC27, CDC34, CDC37, CDC40, CDC42, CDC42BPA, CDC42BPB, CDC42EP1, CDC42EP3, CDC42EP4, CDC42SE1, CDC42SE2, CDC50A, CDCA2, CDCA7,
CDH17, CDH23, CDH24, CDHR1, CDIP1, CDK10, CDK12, CDK18, CDK19, CDK2, CDK2AP1, CDK4, CDK5R1, CDK5R2, CDK7, CDK9, CDKL2, CDKL3, CDKL5, CDKN1A, CDKN1B, CDKN2A, CDKN2AIP, CDKN2B, CDKN2D,
CDO1, CDR2, CDS1, CDV3, CEACAM7, CEBPB, CEBPG, CECR2, CELF2, CELF3, CELF6, CELSR1, CEMIP, CENPM, CENPN, CENPQ, CENPS, CENPS-CORT, CENPU, CEP112, CEP128, CEP131, CEP152, CEP164, CEP170,
CEP19, CEP192, CEP250, CEP295, CEP41, CEP55, CEP57, CEP57L1, CEP63, CEP70, CEP76, CEP83, CEP85, CEP85L, CEP95, CERS5, CERS6, CES2, CETN3, CFAP119, CFAP161, CFAP20DC, CFAP210, CFAP263, CFAP298,
CFAP298-TCP10L, CFAP410, CFAP43, CFAP46, CFAP52, CFAP53, CFAP61, CFAP69, CFAP74, CFAP96, CFDP1, CFL1, CFL2, CFLAR, CGB7, CGGBP1, CGRRF1, CHAC1, CHAF1A, CHCHD10, CHCHD3, CHCT1, CHD2, CHD3, CHD4,
CHD7, CHD8, CHD9, CHDH, CHEK2, CHIT1, CHKA, CHLSN, CHML, CHMP1A, CHMP3, CHMP4B, CHMP4C, CHMP7, CHN1, CHPF, CHPF2, CHRM1, CHRNA5, CHRNA7, CHST10, CHST11, CHST7, CHST8, CHTF18,
CHTF8, CIAO2B, CIB1, CIB2, CIC, CIMIP5, CIP2A, CIRBP, CIRSR, CISD1, CISD2, CISD3, CISH, CITED1, CITED2, CIZ1, CKAP2L, CKAP4, CKAP5, CKB, CLASP1, CLASP2, CLCC1, CLCN2, CLCN6,
CLCN7, CLCNKA, CLDN4, CLDN6, CLDN7, CLDND1, CLEC16A, CLHC1, CLIC1, CLIC4, CLIP4, CLK2, CLK3, CLMN, CLN6, CLP1, CLPB, CLPP, CLPSL2, CLSPN, CLSTN3, CLTA, CLTB, CLTC, CLU,
CLUH, CMBL, CMC2, CMPK1, CMSS1, CMTM3, CMTR2, CNEP1R1, CNGA1, CNIH1, CNIH3, CNIH4, CNN3, CNNM3, CNOT1, CNOT3, CNOT4, CNOT6, CNOT6L, CNOT7, CNOT8, CNP, CNPPD1, CNR1, CNTNAP2,
CNTRL, COA4, COA7, COA8, COCH, COG2, COG5, COG6, COIL, COL14A1, COL1A1, COL21A1, COL4A1, COL4A2, COL5A1, COLGALT1, COMMD3, COMMD3-BMI1, COMMD4, COMMD6, COMT, COP1, COPA, COPE, COPG2,
COPS2, COPS3, COPS4, COPS7A, COQ10B, COQ5, COQ6, COQ7, COQ8B, CORO1A, CORO1B, CORO1C, CORO7, CORO7-PAM16, COTL1, COX14, COX15, COX19, COX20, COX5A, COX6A1, COX7A2L, CPAP, CPD, CPE,
CPEB1, CPEB4, CPLANE1, CPLX1, CPNE1, CPNE5, CPOX, CPPED1, CPSF6, CPSF7, CPT2, CPTP, CRABP2, CRACD, CRADD, CRAT, CRCP, CREB1, CREB3L1, CREB3L4, CREBBP, CREBL2, CREBRF, CREBZF, CREG2,
CRELD1, CREM, CRHR1, CRHR2, CRIP1, CRIP2, CRK, CRLF1, CRLS1, CROT, CRTAC1, CRTAP, CRTC1, CRTC2, CRYBG1, CRYBG2, CRYL1, CRYM, CRYZL1, CSAD, CSF1, CSK, CSNK1A1, CSNK1D, CSNK1E,
CSNK1G1, CSNK2A2, CSNK2B, CSPG4, CSPG5, CSTB, CSTPP1, CT62, CTBP2, CTCF, CTDNEP1, CTDP1, CTDSP2, CTF1, CTH, CTIF, CTNNA1, CTNNB1, CTNNBIP1, CTPS1, CTSA, CTSV, CUEDC1, CUEDC2, CUL1,
CUL3, CUL4A, CUL4B, CUL9, CUTA, CUTC, CUX1, CWC22, CWF19L1, CXADR, CXCL1, CXCL2, CXCL3, CXorf58, CYBRD1, CYC1, CYFIP1, CYLD, CYP1A1, CYP1B1, CYP20A1, CYP2U1, CYP46A1, CYREN, CYSRT1,
CYTH1, CZIB, DAB1, DAB2, DAB2IP, DACH1, DACT1, DAD1, DALRD3, DAP, DAPK2, DAZAP1, DBI, DBN1, DBNDD1, DBNDD2, DBNL, DBP, DCAF11, DCAF12, DCAF13, DCAF15, DCAF17, DCAF6, DCAF7,
DCBLD1, DCBLD2, DCK, DCLK1, DCLRE1A, DCLRE1B, DCPH1, DCTN2, DCUN1D3, DCXR, DDAH2, DDB1, DDB2, DDHD2, DDI2, DDIT3, DDIT4, DDN, DDX1, DDX10, DDX17, DDX19B, DDX23, DDX3X, DDX46,
DDX49, DDX5, DDX54, DDX55, DDX59, DECR1, DECR2, DEDD2, DEGS1, DELE1, DENND10, DENND2A, DENND2C, DENND3, DENND5A, DENND6A, DENR, DEPDC1, DEPDC1B, DEPDC4, DEPP1, DERL2, DERL3, DERPC, DESI1,
DET1, DEXI, DGCR8, DGKA, DGKQ, DGKZ, DGLUCY, DGUOK, DHCR24, DHDDS, DHDH, DHFR, DHPS, DHRS1, DHRS13, DHRS4, DHX35, DHX38, DHX40, DIAPH1, DICER1, DIMT1, DIPK2A, DIS3L, DIS3L2,
DISC1, DISP3, DIXDC1, DKC1, DLAT, DLEU1, DLG1, DLG4, DLG5, DLGAP3, DLGAP4, DLGAP5, DLL3, DLL4, DLST, DLX4, DLX6, DMAC2, DMAP1, DMC1, DMKN, DMRT3, DMRTA1, DMXL1, DMXL2,
DNA2, DNAAF19, DNAAF5, DNAAF8, DNAH11, DNAH14, DNAH2, DNAH7, DNAI1, DNAI4, DNAI7, DNAJA2, DNAJB12, DNAJB13, DNAJB2, DNAJB4, DNAJB5, DNAJB6, DNAJB9, DNAJC1, DNAJC10, DNAJC14, DNAJC16, DNAJC18, DNAJC19,
DNAJC2, DNAJC21, DNAJC22, DNAJC25, DNAJC25-GNG10, DNAJC27, DNAJC28, DNAJC3, DNAJC5, DNAJC6, DNALI1, DNASE1L2, DNLZ, DNM1, DNM1L, DNM2, DNMBP, DNMT1, DNMT3A, DNPEP, DNTTIP1, DOC2A, DOCK11, DOCK7, DOK1,
DOP1B, DORIP1, DOT1L, DPCD, DPF1, DPH1, DPH5, DPM2, DPM3, DPP3, DPY19L2, DPY19L3, DPY19L4, DPYSL2, DPYSL3, DPYSL4, DRC3, DRC4, DRG1, DRG2, DROSHA, DSN1, DSP, DST, DSTN,
DSTYK, DTD2, DTL, DTNA, DTWD1, DTWD2, DTX3, DTYMK, DUSP16, DUSP22, DUSP26, DUSP28, DUSP5, DUSP6, DUSP7, DVL3, DXO, DYNC1I1, DYNC2I1, DYNLL1, DYNLL2, DYNLT1, DYNLT2B, DYNLT3, DYRK1A,
DYRK1B, DYRK4, DZIP1, DZIP1L, DZIP3, E2F1, E2F2, E2F3, E2F5, E2F7, EARS2, EBAG9, EBF1, EBF3, EBI3, EBPL, ECD, ECHDC1, ECI1, ECI2, ECPAS, ECSIT, EDARADD, EDC4, EDEM1,
EEA1, EEF1A1, EEF1A2, EEF1AKMT2, EEF1AKMT3, EEF1B2, EEF1D, EEF1G, EEF2, EEF2K, EEF2KMT, EEIG1, EEPD1, EFCAB14, EFCAB7, EFEMP1, EFEMP2, EFHB, EFHC1, EFHD2, EFL1, EFNA3, EFNA5, EFNB2, EFTUD2,
EGFLAM, EGFR, EGLN2, EGLN3, EGR1, EGR2, EHD1, EHHADH, EHMT1, EI24, EIF1, EIF2A, EIF2AK4, EIF2B1, EIF2B2, EIF2B3, EIF2D, EIF2S1, EIF2S3, EIF3I, EIF3J, EIF4A1, EIF4A2, EIF4E, EIF4E1B,
EIF4E2, EIF4EBP1, EIF4EBP2, EIF4ENIF1, EIF4G2, EIF4G3, EIF4H, EIF5, EIF5A, EIF5A2, ELAC1, ELAPOR2, ELAVL2, ELF1, ELF2, ELK1, ELK3, ELL, ELMOD3, ELOA, ELOC, ELOVL4, ELP1, ELP3, ELP5,
EMB, EMC3, EMC4, EMC6, EML2, EML3, EML6, EMP3, EMSY, EMX1, EN1, EN2, ENAH, ENC1, ENDOG, ENDOU, ENDOV, ENGASE, ENO1, ENO2, ENO3, ENPP1, ENPP5, ENTPD4, ENTPD5,
ENTPD6, ENTPD7, ENTPD8, ENTREP2, ENTREP3, EOLA1, EP300, EP400P1, EPAS1, EPB41, EPB41L1, EPB41L2, EPB41L3, EPC1, EPC2, EPCAM, EPHA2, EPHB1, EPHB2, EPHB3, EPHB4, EPM2A, EPN3, EPOR, EPS15,
EPS15L1, EPS8, EPS8L1, ERAL1, ERBB3, ERBIN, ERC1, ERC2, ERCC1, ERCC5, ERF, ERG28, ERH, ERI2, ERICH1, ERLEC1, ERLIN2, ERMAP, ERN1, ERO1A, ERO1B, ESAM, ESRP2, ESRRA, ESRRB,
ETFBKMT, ETFDH, ETFRF1, ETHE1, ETNK2, ETS2, ETV1, ETV2, ETV5, EVA1C, EVI5, EVI5L, EWSR1, EXD2, EXD3, EXOC1, EXOC2, EXOC3, EXOC3L4, EXOC6, EXOC6B, EXOC7, EXOG, EXOSC1, EXOSC3,
EXOSC7, EXOSC8, EXPH5, EXT1, EXTL2, EXTL3, EYA1, EZH1, EZH2, EZR, F2RL1, F3, F8, FAABTP, FAAH, FAAP20, FADD, FADS1, FADS2, FADS3, FAH, FAIM, FAM110B, FAM110C, FAM114A2,
FAM117A, FAM117B, FAM120C, FAM124A, FAM131A, FAM133B, FAM135A, FAM13B, FAM13C, FAM149B1, FAM151B, FAM161A, FAM162A, FAM167A, FAM168A, FAM171A1, FAM174B, FAM174C, FAM184A, FAM185A, FAM187A, FAM193A, FAM193B, FAM20A, FAM20B,
FAM219B, FAM222A, FAM222B, FAM227B, FAM234A, FAM241B, FAM24B, FAM3C, FAM50A, FAM53C, FAM76A, FAM76B, FAM78A, FAM86B1, FAM8A1, FAM91A1, FAN1, FANCA, FANCE, FANCG, FANCI, FAR1, FARS2, FASTK, FASTKD5,
FAU, FAXC, FBF1, FBH1, FBLL1, FBLN1, FBN2, FBRSL1, FBXL12, FBXL13, FBXL15, FBXL16, FBXL17, FBXL19, FBXL2, FBXL3, FBXL4, FBXL5, FBXL9P, FBXO10, FBXO11, FBXO16, FBXO17, FBXO21, FBXO27,
FBXO28, FBXO31, FBXO33, FBXO34, FBXO36, FBXO38, FBXO42, FBXO6, FBXO7, FBXW11, FBXW2, FBXW4, FBXW7, FBXW8, FCHO2, FCHSD2, FCSK, FDFT1, FDX1, FECH, FEM1B, FER, FEZF1, FGD4, FGF12,
FGF13, FGF19, FGF2, FGF22, FGF5, FGF9, FGFR1OP2, FGFR4, FGFRL1, FGGY, FHAD1, FHDC1, FHIP2B, FHL1, FHOD1, FIS1, FIZ1, FKBP10, FKBP1B, FKBP2, FKBP4, FKBP5, FKBP7, FKBP8, FKBP9,
FKBPL, FKRP, FLAD1, FLNA, FLOT1, FLOT2, FLT3, FLT3LG, FLT4, FLVCR1, FMN2, FMNL2, FMNL3, FMR1, FN1, FNBP1, FNDC11, FNDC3A, FNDC3B, FNDC5, FNIP1, FNTA, FOSB, FOSL1, FOSL2,
FOXA1, FOXB1, FOXC1, FOXD1, FOXD3, FOXF1, FOXF2, FOXG1, FOXJ2, FOXJ3, FOXL1, FOXM1, FOXN2, FOXO1, FOXO3, FOXO6, FOXP1, FOXP2, FOXP4, FOXRED1, FOXRED2, FPGS, FPGT, FRAS1, FRMD4B,
FRMD5, FRMD8, FRS2, FRS3, FRY, FSAF1, FSCN1, FSIP1, FSIP2, FST, FSTL3, FTCD, FTCDNL1, FTL, FUBP1, FUBP3, FUNDC1, FUNDC2, FUS, FUZ, FXYD2, FYCO1, FYN, FYRD1, FZD1,
FZD2, FZD4, FZD8, FZD9, G0S2, G2E3, G6PD, GAA, GAB2, GABARAP, GABARAPL1, GABBR1, GABPB1, GABPB2, GABRA5, GAD2, GADD45B, GADD45GIP1, GAL3ST1, GALE, GALK1, GALK2, GALNT10, GALNT13, GALNT14,
GALNT18, GALNT2, GALNT4, GALNT7, GALNT8, GALNT9, GALT, GAMT, GAN, GANAB, GAPDH, GARNL3, GARRE1, GARS1, GART, GAS1, GAS2L3, GAS7, GATA2, GATA4, GATA6, GATAD1, GATAD2A, GATAD2B, GATC,
GBA1, GBX1, GCA, GCAT, GCFC2, GCH1, GCHFR, GCLC, GCLM, GCN1, GCNT1, GCNT2, GCSH, GDF11, GDF15, GDF5, GDF9, GDNF, GDPD5, GDPGP1, GEM, GEMIN4, GEMIN6, GEMIN8, GEN1,
GFER, GFI1, GFI1B, GFM2, GFOD2, GFPT2, GFRA1, GFRA2, GFRA3, GGA1, GGA2, GGA3, GGH, GGN, GGNBP2, GGPS1, GGT7, GHR, GIGYF2, GIN1, GINS1, GINS3, GIPC1, GIPC2, GIT1,
GJA1, GJA3, GJC1, GLA, GLDC, GLE1, GLI1, GLI2, GLI3, GLIPR1L1, GLRX3, GLT8D1, GLT8D2, GLTP, GLUD1, GLYCTK, GMEB2, GMFG, GMNN, GMPR, GNA13, GNAI1, GNAI2, GNAL, GNAS,
GNB1L, GNB2, GNG12, GNG3, GNG8, GNL1, GNL2, GNPAT, GNPDA1, GNPDA2, GNS, GOLGA1, GOLGB1, GOLIM4, GOLM1, GOLM2, GOLPH3, GOLPH3L, GON4L, GOPC, GORASP1, GPAA1, GPAM, GPANK1, GPAT3,
GPATCH2L, GPATCH8, GPBP1, GPBP1L1, GPC1, GPC3, GPC4, GPC6, GPCPD1, GPD1, GPD1L, GPD2, GPER1, GPHN, GPHRA, GPHRB, GPKOW, GPM6B, GPN3, GPR137, GPR146, GPR160, GPR180, GPR19, GPR3,
GPR6, GPRC5A, GPRC5C, GPRIN1, GPSM2, GPSM3, GPT, GPT2, GPX1, GPX3, GPX4, GRAMD1A, GRAMD1B, GRB10, GRB2, GRB7, GREP1, GRHL1, GRID2IP, GRIK3, GRIK4, GRIK5, GRIN2C, GRIN3B, GRIP1,
GRIPAP1, GRK6, GRM8, GRSF1, GSK3B, GSKIP, GSPT1, GSPT2, GSR, GSTA4, GSTCD, GSTK1, GTF2A2, GTF2E2, GTF2F1, GTF2H3, GTF2I, GTF3C2, GTF3C4, GTF3C5, GTPBP1, GTPBP2, GTPBP3, GUCY1A2, GVQW3,
GYS1, H2AC20, H2AZ1, H2AZ2, H2BC21, H2BC5, H3-3A, H4C1, HACD2, HACE1, HACL1, HACL2, HADHA, HADHB, HAP1, HAPSTR1, HARBI1, HARS1, HARS2, HAS3, HAT1, HAUS1, HAUS4, HAUS5, HAUS8,
HBP1, HBS1L, HCFC1, HCFC2, HCN3, HCRTR1, HDAC1, HDAC2, HDAC4, HDAC5, HDAC7, HDAC9, HDDC2, HDGF, HDGFL2, HDGFL3, HDHD2, HDHD3, HDLBP, HEATR6, HEBP2, HECA, HECTD1, HECTD2, HECTD4,
HEG1, HELLS, HELZ, HERC1, HERC4, HERC5, HERC6, HERPUD1, HERPUD2, HES4, HES6, HEXA, HEXIM1, HEXIM2, HEY2, HGS, HGSNAT, HIBADH, HIC1, HIF1AN, HIKESHI, HILPDA, HINT1, HIPK1, HIPK3,
HIRA, HIRIP3, HIVEP1, HIVEP3, HK2, HLA-A, HLA-B, HLA-C, HLA-DMA, HLCS, HMBS, HMCES, HMCN1, HMG20A, HMG20B, HMGA1, HMGB1, HMGB2, HMGCL, HMGCLL1, HMGCR, HMGN1, HMGN2, HMGN3, HMX1,
HMX3, HNRNPA0, HNRNPA1, HNRNPA2B1, HNRNPAB, HNRNPC, HNRNPD, HNRNPF, HNRNPH2, HNRNPK, HNRNPL, HNRNPLL, HNRNPR, HNRNPU, HNRNPUL1, HNRNPUL2, HNRNPUL2-BSCL2, HOMER1, HOMER2, HOMEZ, HOOK2, HOXA1, HOXA10, HOXA11, HOXA13,
HOXA3, HOXA4, HOXA5, HOXA6, HOXA9, HOXB2, HOXB3, HOXB6, HOXB9, HOXC13, HOXC5, HOXC9, HOXD1, HOXD11, HOXD13, HOXD8, HP1BP3, HPCAL1, HPF1, HPS1, HPS3, HPS6, HPSE, HR, HRH2,
HRK, HS2ST1, HS3ST3A1, HS3ST3B1, HS6ST1, HS6ST3, HSCB, HSD11B1L, HSD11B2, HSD17B11, HSD17B4, HSD17B7, HSD3B7, HSP90AA1, HSP90AB1, HSP90B1, HSPA1A, HSPA1B, HSPA4L, HSPA5, HSPA8, HSPA9, HSPB1, HSPB6, HSPD1,
HSPE1, HSPE1-MOB4, HSPG2, HTATSF1, HTR3A, HTR5A, HTRA2, HTT, HUNK, HYAL3, HYI, HYKK, IARS2, IBA57, IBTK, ICA1L, ICAM3, ICE1, ICE2, ICMT, ID2, ID4, IDE, IDH1, IDH3A,
IDH3G, IDI1, IDNK, IDUA, IER2, IER5L, IFFO2, IFI27L2, IFI30, IFI35, IFNLR1, IFRD1, IFT140, IFT38, IFT52, IFT88, IGBP1, IGDCC4, IGF1R, IGF2BP1, IGF2BP2, IGF2BP3, IGF2R, IGFBP2, IGFL4,
IGFLR1, IGLV1-47, IGSF3, IK, IKBKE, IKBKG, IKZF4, IKZF5, IL10RA, IL10RB, IL11RA, IL12A, IL13RA1, IL15RA, IL17RA, IL17RB, IL17RC, IL20RA, IL32, IL4I1, IL5, IL5RA, IL6R, IL6ST, ILF3,
ILK, ILKAP, ILRUN, IMMP2L, IMMT, IMP3, IMPA2, IMPACT, IMPDH1, IMPDH2, INAFM1, INF2, ING1, ING2, ING3, ING4, ING5, INHBE, INIP, INKA2, INO80, INO80B, INO80B-WBP1, INO80C, INO80D,
INO80E, INPP5B, INPPL1, INSIG2, INSR, INTS1, INTS10, INTS11, INTS12, INTS13, INTS2, INTS5, INTS6, INTU, IPMK, IPO11, IPO4, IPO5, IPO8, IQCC, IQCE, IQCK, IQCN, IQGAP2, IQGAP3,
IQSEC1, IQSEC2, IQUB, IRF1, IRF2BP1, IRF2BP2, IRF2BPL, IRF9, IRGQ, IRS2, IRS4, IRX3, IRX5, IRX6, ISCA1, ISG15, ISG20, ISL2, ISLR2, ISOC1, IST1, ISY1, ISYNA1, ITFG1, ITGA2B,
ITGA3, ITGA5, ITGA7, ITGA8, ITGA9, ITGAV, ITGB1, ITGB1BP2, ITGB3BP, ITGB5, ITPK1, ITPKA, ITPKC, ITPR1, ITPR2, ITPR3, ITPRID2, ITSN1, ITSN2, IZUMO1, IZUMO4, JADE1, JADE2, JAG1, JAGN1,
JAK1, JAKMIP2, JARID2, JAZF1, JKAMP, JMJD1C, JMJD8, JOSD2, JPH1, JPT2, JUN, JUNB, JUND, JUP, KANK1, KANSL1, KANSL1L, KANSL2, KANTR, KAT2B, KAT5, KAT6A, KAT6B, KAT7, KATNAL1,
KATNB1, KATNBL1, KAZALD1, KAZN, KBTBD2, KBTBD4, KBTBD7, KBTBD8, KCNA2, KCNA3, KCNA6, KCNB1, KCNC3, KCND1, KCNG1, KCNG3, KCNH1, KCNH2, KCNH4, KCNH8, KCNIP2, KCNJ12, KCNJ4, KCNJ5, KCNK1,
KCNMB4, KCNQ1, KCNQ2, KCNT1, KCP, KCTD1, KCTD10, KCTD11, KCTD12, KCTD14, KCTD15, KCTD18, KCTD2, KCTD21, KCTD3, KCTD5, KCTD9, KDELR1, KDM1A, KDM2A, KDM2B, KDM3A, KDM3B, KDM5A, KDM5C,
KDM6A, KDM6B, KDSR, KGD4, KHDC1, KHDRBS1, KHDRBS3, KHNYN, KHSRP, KIAA0040, KIAA0319, KIAA0513, KIAA0753, KIAA0930, KIAA1143, KIAA1191, KIAA1217, KIAA1328, KIAA1586, KIAA1671, KIF14, KIF15, KIF18A, KIF18B, KIF1B,
KIF20B, KIF21A, KIF26A, KIF2A, KIF2C, KIF3A, KIF3B, KIF7, KIRREL1, KITLG, KLC1, KLF13, KLF14, KLF16, KLF4, KLF6, KLF7, KLHDC10, KLHDC2, KLHDC8A, KLHDC9, KLHL12, KLHL17, KLHL21, KLHL22,
KLHL27, KLHL28, KLHL32, KLHL36, KLHL5, KLHL7, KLLN, KLRG2, KMT2A, KMT2B, KMT2D, KMT2E, KMT5B, KMT5C, KNL1, KNOP1, KNTC1, KPNA1, KPNA2, KPNA3, KPNA4, KPNB1, KRABD2, KRABD3, KRAS,
KREMEN2, KRT17, KRT8, KSR1, KYAT3, L3HYPDH, L3MBTL3, LACTB, LACTB2, LAMA4, LAMB2, LAMB3, LAMC1, LAMP1, LAMTOR1, LAMTOR2, LAMTOR4, LANCL2, LARGE2, LARP1, LARP1B, LARP4, LARP4B, LARP7, LASP1,
LATS1, LBH, LBR, LCN15, LCOR, LCP1, LDAF1, LDAH, LDB1, LDB3, LDHA, LDHC, LDLRAD4, LEKR1, LEMD2, LEPR, LEPROT, LEPROTL1, LETM2, LGALS1, LGALS3BP, LGALS8, LGI2, LGI4, LGMN,
LGR5, LHFPL2, LHFPL5, LHFPL6, LHX6, LHX9, LIAT1, LIF, LIG4, LIMA1, LIMD2, LIMS1, LIMS2, LIN37, LIN54, LIN7B, LIN7C, LIN9, LINGO1, LINS1, LIPT2, LITAF, LLGL2, LMAN2, LMBR1,
LMF1, LMNA, LMNB1, LMO2, LMO4, LMTK2, LMTK3, LMX1B, LNPEP, LNX2, LONP2, LONRF1, LOX, LOXL3, LPAR1, LPAR3, LPCAT3, LPCAT4, LPGAT1, LPIN2, LRATD2, LRBA, LRCH1, LRFN2, LRFN3,
LRFN4, LRIG1, LRP10, LRP3, LRP6, LRRC1, LRRC14, LRRC17, LRRC23, LRRC27, LRRC37A3, LRRC37B, LRRC40, LRRC47, LRRC49, LRRC4B, LRRC63, LRRC71, LRRC8C, LRRC8D, LRRC8E, LRRCC1, LRRIQ3, LRRK2, LRRN2,
LRWD1, LSM11, LSM14B, LSM2, LSM5, LSR, LTA4H, LTBP2, LTBP3, LTBP4, LTK, LTN1, LTV1, LUC7L, LUC7L2, LURAP1, LY6K, LYAR, LYNX1, LYPD3, LYPD5, LYPLA2, LYRM1, LYRM4, LYSET,
LYSMD3, LYST, LZIC, LZTS3, MACF1, MACIR, MACO1, MAD1L1, MAD2L1, MAD2L1BP, MAD2L2, MADCAM1, MADD, MAEA, MAF, MAF1, MAFA, MAFB, MAFF, MAFG, MAFK, MAGI1, MAGI2, MAGIX, MAGOH,
MAGOHB, MAK16, MALT1, MAMSTR, MAN1A1, MAN1A2, MAN2A1, MAN2A2, MANBAL, MANSC1, MAP1A, MAP1B, MAP1LC3B, MAP1S, MAP2, MAP2K2, MAP2K3, MAP2K5, MAP3K10, MAP3K13, MAP3K20, MAP3K21, MAP3K3, MAP3K4, MAP3K5,
MAP3K7, MAP3K7CL, MAP3K8, MAP3K9, MAP4, MAP4K1, MAP4K4, MAP6D1, MAPK1, MAPK14, MAPK3, MAPK6, MAPK8, MAPK8IP1, MAPKAP1, MAPKAPK2, MAPKAPK3, MAPRE2, MAPRE3, MAPT, MARCHF2, MARCHF6, MARCHF7, MARCHF8, MARCHF9,
MARCKSL1, MARF1, MARK2, MARK3, MARVELD1, MAST1, MAST2, MAST3, MAST4, MASTL, MAT2A, MAT2B, MATCAP1, MATCAP2, MATN1, MATR3, MAZ, MBD2, MBD3, MBD4, MBD5, MBD6, MBOAT1, MBOAT7, MBTD1,
MBTPS1, MBTPS2, MC1R, MCAM, MCF2L, MCIDAS, MCM3AP, MCM7, MCOLN2, MCOLN3, MCPH1, MCRIP1, MCRIP2, MCRS1, MCTP2, MCTS1, MCUR1, MDC1, MDH1, MDK, MDM2, MDM4, MDN1, ME1, MEAF6,
MECOM, MECP2, MECR, MED12, MED13L, MED14, MED15, MED18, MED19, MED21, MED25, MED29, MED8, MEF2A, MEF2B, MEF2C, MEF2D, MEGF10, MEIS2, MEIS3, MEMO1, MEN1, MEPCE, METAP1, METRNL,
METTL1, METTL13, METTL15, METTL21A, METTL2A, METTL5, METTL8, METTL9, MEX3A, MEX3C, MFAP3, MFAP3L, MFF, MFGE8, MFHAS1, MFN1, MFN2, MFSD11, MFSD12, MFSD6, MGARP, MGAT1, MGAT4B, MGAT5B, MGMT,
MGRN1, MIA2, MIA3, MIB2, MICAL1, MICAL2, MICALL1, MICOS10, MICOS10-NBL1, MICOS13, MICU1, MICU2, MID2, MIDEAS, MIDN, MIEF2, MIEN1, MIER1, MIER3, MIF4GD, MIGA1, MIGA2, MIIP, MIMS2, MINK1,
MIR1915HG, MIR9-1HG, MIS12, MISFA, MITD1, MKNK2, MKRN1, MLEC, MLF2, MLIP, MLLT1, MLLT10, MLLT3, MLLT6, MLST8, MLX, MLXIP, MMACHC, MMP11, MMP15, MMP16, MMP25, MMP28, MMS22L, MMUT,
MNAT1, MND1, MNT, MNX1, MOAP1, MOB1A, MOB1B, MOB3A, MOCS2, MON1B, MON2, MORC3, MORF4L1, MORN1, MORN5, MOSMO, MOV10, MPC2, MPDU1, MPG, MPHOSPH6, MPHOSPH8, MPI, MPLKIP, MPND

Transcription factor: PATZ1 (POZ/BTB and AT hook containing zinc finger 1)
